Organism: Homo sapiens
Source: Harmonizome dataset Rummagene Transcription Factor Associations 2026
Set type: transcription factor
Association: gene-transcription factor associations from automated text-mining of biomedical literature
Measurement: association by text-mining

Genes (45):
AHCTF1, ARGFX, ASCL4, BARHL1, DRGX, FOXB1, FOXD2, FOXG1, FOXJ2, FOXN4, GPBP1L1, HSFX2, KLF16, LMX1A, MTERF4, MXI1, NR2F2, POU4F3, PRDM9, SCAND3, SIX6, SOX3, TBX20, TCF7L1, TERB1,
TET1, TIGD6, ZFP64, ZNF132, ZNF229, ZNF281, ZNF367, ZNF473, ZNF492, ZNF502, ZNF527, ZNF552, ZNF563, ZNF630, ZNF721, ZNF770, ZNF800, ZNF844, ZSCAN12, ZSCAN18

Gene list: PMC12464728-HSR2-8-e71283-s008.pdf-375-TBPL1_TBPL1
Study: PMC12464728
